YY2 (YY2 transcription factor)
Homo sapiens, ChEA3 tissue library, colon

Content: genes co-expressed with the factor in samples of this tissue

Co-expressed genes (300):
SHCBP1 FBXO45 PNO1 RP11-291C6.1 SRRD ZNF689 CKAP2L ZNF280C AC004381.6 GINS1 RP11-674E16.1 UBE2V2P3 WDCP GTSE1 PIGW KRT43P HEATR6 SCML2 IPO5 FOXRED2 GTF3C4 BNIP3P34 ARMC2 ABCF2 ARHGAP11A
UBFD1 RP1-39G22.4 KERA OR56A1 MEMO1P5 ACSBG2 MRPS23 TOB2P1 ACTR3BP5 DCAF4L1 C4orf46 FAR2P4 TFDP1 RP11-417J1.3 CTB-16J4.1 RP11-3B12.4 NXNL1 TPX2 FAM234B FBXO5 SIGLECL1 HAUS6 SLC35B4 SMIM13 KICS2
RP11-472B18.1 FOXM1 DBIL5P NF1P6 B4GALNT2P1 NIFK MIX23P5 RP11-1029F8.1 RP11-702C7.2 PLCZ1 KIF23 YPEL5P2 KIF18B RP11-719K4.7 NUP188 RCBTB1 CRIPTOP4 MRM2 UHRF1 CSNK2A2 XPO5 TRMT112P4 PCGF6 GMPS DUSP13B
RP11-573D15.1 RP11-299H22.3 CYP4F9P PAX1 TMTC3 RP11-195C7.3 MCM2 RP11-235G24.2 CDCA4 RP11-485M7.1 RP11-1E11.2 SPMIP9 SPDYE19P TERF1P5 ANKRD61 AC004941.5 PAXIP1 MTHFD1L TPM4P1 BIRC5 OR7E24 CCDC77 RP11-795A2.2 AC003958.1 KRT41P
FARSBP1 HMGB3P5 DHX57 QSOX2 DNAJC19P7 CTD-2267D19.7 MTND4P29 GEMIN5 ZDHHC20P4 ATP6V1E2 COX6CP13 CKAP2 WDR3 PPAT RP11-449H3.2 MEI4 PRR11 CAD TRAP1 KRTAP1-1 CENPL TTL BRMS1L IPO9 SETP21
GEMIN4 RPS12P18 ZNF732 PRDX3P3 RPSAP65 AC093106.6 ELL2P2 RPA1 AADAT NCAPD2 TMEM201 SMPD4P2 RP1-179N16.3 PROP1 RP11-415H23.4 CCNF RP11-29O13.1 CCT6A KIF18A PARP2 HOXC13 EEF1B2P5 CYP2C44 HAUS6P2 MCM4
MCM8 TSSK5P PAICS RP11-232D9.1 RRP1B KCTD9P4 OR5M4P RP11-318G8.2 POLR1B CYCSP5 PLK4 NKIRAS1 SAV1 DUXAP3 UBE2V1P11 TRIM48 ZNF736P10Y RP11-420B22.2 ATP5PFP1 CDY5P CDY9P AC092570.3 KPNA2 RP3-364H10.1 OR6C72P
RP11-168P6.2 DHX33 RP11-1003J3.1 CTB-147N14.7 RAP1BP3 MTND4LP18 SUPT16H RP11-115M14.1 MTCO3P30 EMC1 OR51C4P KRT18P50 RP11-598O12.1 GUCA1B USP9YP5 PGAM5 RP11-14J7.1 IFITM8P OR4N2 RPL17P3 RP11-697N18.2 RP11-468N14.1 E2F7 MTATP6P30 GSTA12P
CDC27 AP000275.64 CDCA5 CTD-2062A1.2 EFTUD2 RP11-428P16.3 SOST ERCC6L ELOCP23 DDIAS RP11-361F19.1 USP9YP29 SSRP1 RP11-174C7.1 CTC-661I16.2 MSH2 RUMY4 MAP1LC3BP1 PDLIM1P1 RP11-164A6.1 OCM CSE1L RP11-402D21.3 NUP93 ERCC2
AP1S2P1 PRPS1P2 AC004159.1 SPINT3 VN1R74P ZNF695 SUMO2P7 RP11-423E7.1 PGBD1 ATP5MC1P8 MTCO1P17 RP11-372E1.7 RP11-570J4.1 OR10G9 DHX9 HNRNPA3P16 RRM1 HASPIN RP11-301A5.2 MRTO4 DLX1 RUMY1 IPO7 TEAD4 CHEK1
POLR3K METTL16 RCN2 FAM197Y4 RP11-831F12.4 BRINP1 AP000445.2 C1orf216 TWNK CFTRP1 POLR1A RAN CDC7 EXOSC9 MTND4LP26 ISCUP1 RBMY2AP AC011155.1 RP11-430A19.2 RP11-87N24.1 RP11-60C6.3 PRPF4 WDR5 CSN1S2AP TSLIG3A
FAM171B RP13-643D4.1 PHF6 PTCHD4 POLR3G EXO1 RP11-492C2.1 OR4A1P INTS4P2 PARP1 CCNB3 TMEM256P2 SCGB1D5P OR4C10P DDX10 AUNIP RP11-640N20.9 DDB1 RP11-247I13.6 CCER1 CENPO LMNB2 POLR3H RP11-696L21.2 CHAMP1
